Organism: Homo sapiens
Source: TransmiR v3, ChIP-seq

Level 1: binding at a predicted promoter (4):
hsa-mir-4793 hsa-mir-7-3 hsa-mir-12136 hsa-mir-153-1

Level 2: binding at a promoter supported by high-throughput data (1):
- hsa-mir-4485

Transcription factor: ISX (intestine specific homeobox)
